# myocarditis

Organism: Homo sapiens
Source: Alliance of Genome Resources disease annotations
Evidence codes: IAGP association of genotype and phenotype; IDA direct assay; IEA electronic annotation; IEP expression pattern; IMP mutant phenotype

An extrinsic cardiomyopathy that is characterized as an inflammation of the heart muscle.

Associated genes (35):
- CD55 (CD55 molecule (Cromer blood group)): implicated, IMP PMID:12533688
- CX3CL1 (C-X3-C motif chemokine ligand 1): marker via orthology, IEA based on Cx3cl1 (Rno)
- PPA2 (inorganic pyrophosphatase 2): implicated via orthology, IEA based on PPA2 (Sce)
- CXCR3 (C-X-C motif chemokine receptor 3): implicated via orthology, IEA based on Cxcr3 (Rno)
- MIR146B (microRNA 146b): implicated, IMP PMID:23588407
- IL10 (interleukin 10): implicated via orthology, IEA based on Il10 (Rno)
- CASP3 (caspase 3): marker, IEP PMID:24303754 | implicated, IDA PMID:29977885
- GJA1 (gap junction protein alpha 1): marker, IEP PMID:12619876
- PTGER4 (prostaglandin E receptor 4): implicated via orthology, IEA based on Ptger4 (Rno)
- ADRB2 (adrenoceptor beta 2): implicated via orthology, IEA based on Adrb2 (Rno)
- TXN (thioredoxin): marker, IEP PMID:12870673
- TNFRSF11A (TNF receptor superfamily member 11a): marker via orthology, IEA based on Tnfrsf11a (Rno)
- ICAM1 (intercellular adhesion molecule 1): marker, IEP PMID:9556870; IEP PMID:9205546
- TNFRSF11B (TNF receptor superfamily member 11b): marker via orthology, IEA based on Tnfrsf11b (Rno)
- CD40LG (CD40 ligand): implicated via orthology, IEA based on Cd40lg (Rno)
- STAT6 (signal transducer and activator of transcription 6): marker via orthology, IEA based on Stat6 (Rno)
- VCAM1 (vascular cell adhesion molecule 1): marker, IEP PMID:9205546
- TNFSF11 (TNF superfamily member 11): marker via orthology, IEA based on Tnfsf11 (Rno)
- CTLA4 (cytotoxic T-lymphocyte associated protein 4): implicated via orthology, IEA based on Ctla4 (Rno)
- CXCL10 (C-X-C motif chemokine ligand 10): implicated via orthology, IEA based on Cxcl10 (Rno)
- IL17A (interleukin 17A): implicated via orthology, IEA based on Il17a (Rno)
- SPP1 (secreted phosphoprotein 1): implicated via orthology, IEA based on Spp1 (Rno)
- PPA1 (inorganic pyrophosphatase 1): implicated via orthology, IEA based on PPA2 (Sce)
- MIF (macrophage migration inhibitory factor): implicated via orthology, IEA based on Mif (Rno)
- CCL2 (C-C motif chemokine ligand 2): marker, IEP PMID:11472393
- S100A9 (S100 calcium binding protein A9): implicated, IMP PMID:19151078
- IL22 (interleukin 22): implicated via orthology, IEA based on Il22 (Rno)
- HAMP (hepcidin antimicrobial peptide): marker, IEP PMID:19615879
- ICOS (inducible T cell costimulator): implicated via orthology, IEA based on Icos (Rno)
- LCN2 (lipocalin 2): marker via orthology, IEA based on Lcn2 (Rno)
- HLA-DQB1 (major histocompatibility complex, class II, DQ beta 1): implicated, IAGP PMID:19127454
- ACE (angiotensin I converting enzyme): implicated via orthology, IEA based on Ace (Rno)
- CYP11B1 (cytochrome P450 family 11 subfamily B member 1): marker via orthology, IEA based on Cyp11b2 (Rno)
- ITGB2 (integrin subunit beta 2): marker, IEP PMID:9556870
- S100A8 (S100 calcium binding protein A8): implicated, IMP PMID:19151078

Further genes annotated to more specific terms (24):
ADAM17 AGER CAV1 CAV2 CD28 CD40 EGFR FGL2 FOXP3 GRK2 GSN HMGB1 HSPA5 IL13 IL6 KCNA5 MYH6 PPARG REG3A REG3G RORC RPS6 SELE SIRT1

Identifier: DOID:820
Synonyms: Carditis; Myocardial Inflammation; Myocarditides
Parent terms: is a cardiomyopathy; is a extrinsic cardiomyopathy
Child terms with annotated genes: neonatal nephrocutaneous inflammatory syndrome (1); neonatal inflammatory skin and bowel disease 1 (1); autoimmune myocarditis (25); acute myocarditis (1); rheumatic myocarditis (4)
